Set: Attention Deficit Disorder
Species: Homo sapiens
Database: Enrichr library DisGeNET
Set type: genes associated with a disease
Resource: https://www.disgenet.org

Genes (72):
ADD2, ADGRL3, ADRA2A, AKT1, APOE, APP, AS3MT, BDNF, BRINP1, BTBD9, CACNA1C, CACNG2, CDK5R1, CHRNA4, CHRNB2, CIC, CNR1, COMT, CREBBP, CSF2, CSNK1D, DBH, DDC, DISC1, DRD2,
DRD4, DRD5, DTNBP1, EPB41L3, ERBB2, FGD1, GIT1, GNPAT, GRIN2B, GRM1, GRM5, GRM7, GRM8, HDAC5, HPRT1, INS, LAMC2, LGALS3, MECP2, MIR183, MYCN, NF1, NRG3, NTF3, NTRK2,
NUFIP2, PER1, PIK3CA, PIK3CB, PIK3CD, PIK3CG, POMC, PON1, PTCHD1, PTEN, PTPRD, SERPINA1, SLC6A3, SLC6A8, SNAP25, STS, TACR1, THRB, TPH2, VEGFA, ZMYM2, ZNF132
